neuropeptide binding
Gallus gallus, Gene Ontology annotations

Interacting selectively and non-covalently and stoichiometrically with neuropeptides, peptides with direct synaptic effects (peptide neurotransmitters) or indirect modulatory effects on the nervous system (peptide neuromodulators).

Identifier: GO:0042923
Parent terms: is a peptide binding
Child terms with annotated genes: neuromedin U binding (2)
Aspect: molecular function
Evidence codes: IBA biological aspect of ancestor; IEA electronic annotation

Genes annotated directly: enables, IEA (5):
- MC4R (melanocortin 4 receptor)
- GPR171 (G protein-coupled receptor 171)
- MC3R (melanocortin 3 receptor)
- GPR37 (G protein-coupled receptor 37)
- SORL1 (sortilin related receptor 1)

Genes annotated directly: enables, IBA (10):
SSTR5, OPRD1, GPR1, OPRK1, NPBWR2, NPBWR1, SSTR3, MCHR1, GPR149, OPRL1

Further genes annotated to more specific terms (2):
NMUR1, NMUR2
